Estrogen Effects in Mitochondria in Alzheimer Disease
Homo sapiens, Enrichr library Elsevier Pathway Collection

Set type: genes taking part in a curated pathway
Resource: http://www.transgene.ru/disease-pathways/

Genes (15):
- GSK3B (glycogen synthase kinase 3 beta)
- CYP11A1 (cytochrome P450 family 11 subfamily A member 1)
- SULT2A1 (sulfotransferase family 2A member 1)
- COMT (catechol-O-methyltransferase)
- HSPA1A (heat shock protein family A (Hsp70) member 1A)
- CAT (catalase)
- SOD2 (superoxide dismutase 2)
- BCL2 (BCL2 apoptosis regulator)
- MAPT (microtubule associated protein tau)
- SOD1 (superoxide dismutase 1)
- TSPO (translocator protein)
- G6PD (glucose-6-phosphate dehydrogenase)
- CYP1B1 (cytochrome P450 family 1 subfamily B member 1)
- HSD17B10 (hydroxysteroid 17-beta dehydrogenase 10)
- APP (amyloid beta precursor protein)
